MRPS28 (Homo sapiens): relations recorded in curated interaction databases

MRPS28 interacts with AARS2 (BioGRID) [PMID 34079125]; ABCC2 (BioGRID) [PMID 22939629]; ACAD9 (BioGRID) [PMID 32877691]; AIFM1 (IntAct/BioGRID) [PMID 29568061]; ALYREF (IntAct/BioGRID) [PMID 30833792]; AMOT (IntAct/BioGRID) [PMID 24981860]; AMOTL1 (BioGRID) [PMID 24981860]; ARHGAP36 (BioGRID) [PMID 32203420]; ATAD3A (IntAct) [PMID 22453275]; ATP5MF (BioGRID) [PMID 24981860]; AUH (BioGRID) [PMID 32877691]; AURKAIP1 (IntAct/BioGRID) [PMID 29568061, 32737313]; BAP1 (BioGRID) [PMID 35446349]; C1QBP (BioGRID) [PMID 22904065, 32877691]; C8orf33 (BioGRID) [PMID 35271311]; C8orf82 (BioGRID) [PMID 32877691]; CAND1 (IntAct/BioGRID) [PMID 21145461]; CCDC8 (BioGRID) [PMID 31343991]; CCDC90B (BioGRID) [PMID 32877691]; CDC14B (BioGRID) [PMID 27432908]; CDV3 (BioGRID) [PMID 22939629]; CELF1 (BioGRID) [PMID 29395067]; CFAP20 (IntAct/BioGRID) [PMID 27173435]; CGAS (BioGRID) [PMID 30471916]; CHCHD1 (IntAct/BioGRID) [PMID 32737313, 32877691].
MRPS28 interacts with CLPP (BioGRID) [PMID 31056398, 32628020]; CLUAP1 (BioGRID) [PMID 29615496]; COX15 (BioGRID) [PMID 32877691]; COX4I1 (BioGRID) [PMID 34079125]; COX8A (BioGRID) [PMID 34079125]; CRYZ (BioGRID) [PMID 32877691]; CS (BioGRID) [PMID 32877691, 34079125]; CSNK2A2 (BioGRID) [PMID 35271311]; CTCF (BioGRID) [PMID 35271311]; CUL3 (IntAct/BioGRID) [PMID 21145461, 35563538]; CUL9 (BioGRID) [PMID 31343991]; DAP3 (IntAct/BioGRID) [PMID 24981860, 26344197, 32737313]; DDRGK1 (BioGRID) [PMID 32807901]; DDX28 (BioGRID) [PMID 32877691]; DHX30 (BioGRID) [PMID 32877691]; DNAJC15 (BioGRID) [PMID 33957083]; DNAJC19 (BioGRID) [PMID 33957083]; DOCK8 (BioGRID) [PMID 32203420]; DYNLL1 (BioGRID) [PMID 24981860]; EFTUD2 (BioGRID) [PMID 28515276]; ERBB3 (IntAct/BioGRID) [PMID 24189400]; EXD2 (BioGRID) [PMID 32877691]; FASTKD2 (BioGRID) [PMID 32877691]; FASTKD3 (BioGRID) [PMID 32877691]; FASTKD5 (BioGRID) [PMID 32877691].
MRPS28 interacts with FBXW11 (BioGRID) [PMID 25900982]; FGD2 (BioGRID) [PMID 32203420]; FHIP1B (IntAct) [PMID 34882091]; FHIP2A (IntAct) [PMID 34882091]; FHIP2B (IntAct) [PMID 34882091]; FLT3 (IntAct/BioGRID) [PMID 30021884]; FMR1 (IntAct) [PMID 32525608]; FN1 (IntAct/BioGRID) [PMID 19738201]; FOXA1 (BioGRID) [PMID 30572598]; FUS (IntAct) [PMID 27460707]; FZR1 (BioGRID) [PMID 33306668]; GADD45GIP1 (IntAct) [PMID 32737313]; GATD3 (BioGRID) [PMID 32877691]; GFM1 (IntAct/BioGRID) [PMID 32737313, 32877691]; GFM2 (BioGRID) [PMID 32877691]; GLI4 (BioGRID) [PMID 33961781]; GRSF1 (BioGRID) [PMID 23473034, 29395067, 32877691]; GRWD1 (BioGRID) [PMID 29991511]; H1-7 (BioGRID) [PMID 33961781]; H2AB2 (BioGRID) [PMID 33961781]; H2AB3 (BioGRID) [PMID 33961781]; H3C1 (BioGRID) [PMID 26527279]; H3C10 (BioGRID) [PMID 26527279]; H3C11 (BioGRID) [PMID 26527279]; H3C12 (BioGRID) [PMID 26527279].
MRPS28 interacts with H3C2 (BioGRID) [PMID 26527279]; H3C3 (BioGRID) [PMID 26527279]; H3C4 (BioGRID) [PMID 26527279]; H3C6 (BioGRID) [PMID 26527279]; H3C7 (BioGRID) [PMID 26527279]; H3C8 (BioGRID) [PMID 26527279]; HEXIM1 (BioGRID) [PMID 29845934]; HINT2 (BioGRID) [PMID 32877691]; HNF4A (BIND) [PMID 14988562]; HNRNPA1 (BioGRID) [PMID 25324306]; HNRNPL (BioGRID) [PMID 35271311]; HNRNPM (BioGRID) [PMID 22939629]; HNRNPR (BioGRID) [PMID 22939629]; HNRNPU (BioGRID) [PMID 22939629, 33961781]; HSCB (BioGRID) [PMID 33957083]; HSPA1A (BioGRID) [PMID 32687490]; HSPA1B (BioGRID) [PMID 32687490]; HSPA7 (BioGRID) [PMID 32687490]; HSPD1 (IntAct/BioGRID) [PMID 29568061]; IGF2BP1 (BioGRID) [PMID 29395067]; ILF2 (BioGRID) [PMID 22939629]; ITFG1 (BioGRID) [PMID 25437307]; KBTBD7 (BioGRID) [PMID 33961781]; KIF14 (BioGRID) [PMID 31586073]; KLF12 (IntAct/BioGRID) [PMID 35140242].
MRPS28 interacts with KLF15 (IntAct/BioGRID) [PMID 35140242]; KLF4 (IntAct/BioGRID) [PMID 35140242]; L1TD1 (IntAct) [PMID 25702638]; LAMTOR1 (BioGRID) [PMID 34079125]; LARP7 (BioGRID) [PMID 29845934]; LIN28A (IntAct) [PMID 34816099]; LONP1 (BioGRID) [PMID 32877691]; LRPPRC (BioGRID) [PMID 32877691]; MAFB (BioGRID) [PMID 31822558]; MAP4K3 (BioGRID) [PMID 32640226]; MAST1 (IntAct/BioGRID) [PMID 32707033]; MCAT (BioGRID) [PMID 33961781]; MCU (BioGRID) [PMID 32877691]; MCUB (BioGRID) [PMID 32877691]; MCUR1 (BioGRID) [PMID 32877691]; MDH2 (BioGRID) [PMID 22939629, 32877691]; MEPCE (BioGRID) [PMID 29845934]; METTL15 (BioGRID) [PMID 32877691]; METTL17 (BioGRID) [PMID 32877691]; MGST3 (IntAct) [PMID 29568061]; MRM1 (BioGRID) [PMID 29568061]; MRPL10 (IntAct) [PMID 32737313]; MRPL11 (IntAct/BioGRID) [PMID 32737313, 32877691]; MRPL12 (IntAct/BioGRID) [PMID 22939629, 32737313]; MRPL13 (IntAct/BioGRID) [PMID 22939629, 32737313].
MRPS28 interacts with MRPL14 (IntAct) [PMID 32737313]; MRPL15 (IntAct) [PMID 32737313]; MRPL16 (IntAct) [PMID 32737313]; MRPL17 (IntAct) [PMID 32737313]; MRPL19 (IntAct) [PMID 32737313]; MRPL2 (IntAct) [PMID 32737313]; MRPL20 (IntAct) [PMID 32737313]; MRPL21 (IntAct) [PMID 32737313]; MRPL23 (IntAct) [PMID 32737313]; MRPL24 (IntAct) [PMID 32737313]; MRPL27 (IntAct) [PMID 32737313]; MRPL28 (IntAct) [PMID 32737313]; MRPL3 (IntAct) [PMID 32737313]; MRPL30 (IntAct) [PMID 32737313]; MRPL32 (IntAct/BioGRID) [PMID 22939629, 32737313]; MRPL33 (IntAct) [PMID 32737313]; MRPL34 (IntAct) [PMID 32737313]; MRPL35 (IntAct) [PMID 32737313]; MRPL36 (IntAct) [PMID 32737313]; MRPL37 (IntAct) [PMID 32737313]; MRPL38 (IntAct) [PMID 32737313]; MRPL39 (IntAct) [PMID 32737313]; MRPL4 (IntAct) [PMID 32737313]; MRPL40 (IntAct) [PMID 32737313]; MRPL41 (IntAct/BioGRID) [PMID 22939629, 32737313].
MRPS28 interacts with MRPL42 (IntAct/BioGRID) [PMID 22939629, 32737313]; MRPL43 (IntAct) [PMID 32737313]; MRPL44 (IntAct) [PMID 32737313]; MRPL45 (IntAct) [PMID 32737313]; MRPL46 (IntAct) [PMID 32737313]; MRPL47 (IntAct) [PMID 32737313]; MRPL48 (IntAct) [PMID 32737313]; MRPL49 (IntAct) [PMID 32737313]; MRPL50 (IntAct) [PMID 32737313]; MRPL51 (IntAct) [PMID 32737313]; MRPL53 (IntAct/BioGRID) [PMID 22939629, 32737313]; MRPL54 (IntAct) [PMID 32737313]; MRPL55 (IntAct) [PMID 32737313]; MRPL57 (IntAct) [PMID 32737313]; MRPL58 (IntAct/BioGRID) [PMID 20186120, 22939629, 32737313, 32877691]; MRPL9 (IntAct) [PMID 32737313]; MRPS10 (IntAct/BioGRID) [PMID 24981860, 32737313]; MRPS11 (IntAct/BioGRID) [PMID 28514442, 32737313, 33961781]; MRPS12 (IntAct/BioGRID) [PMID 32737313, 32877691]; MRPS14 (IntAct/BioGRID) [PMID 24981860, 32737313]; MRPS15 (IntAct/BioGRID) [PMID 28514442, 32737313, 33961781]; MRPS16 (IntAct) [PMID 32737313]; MRPS17 (IntAct/BioGRID) [PMID 32737313, 33961781]; MRPS18A (IntAct) [PMID 32737313]; MRPS18B (IntAct/BioGRID) [PMID 22939629, 32737313, 33961781].
MRPS28 interacts with MRPS18C (IntAct/BioGRID) [PMID 32737313, 33961781]; MRPS2 (IntAct/BioGRID) [PMID 24981860, 26186194, 26344197, 28514442, 32737313, 33961781]; MRPS21 (IntAct) [PMID 32737313]; MRPS22 (IntAct/BioGRID) [PMID 26344197, 32737313]; MRPS23 (IntAct/BioGRID) [PMID 24981860, 32737313, 33961781]; MRPS24 (IntAct/BioGRID) [PMID 24981860, 32737313]; MRPS25 (IntAct/BioGRID) [PMID 32737313, 33961781]; MRPS26 (IntAct/BioGRID) [PMID 22939629, 32737313, 32877691, 33961781]; MRPS27 (IntAct/BioGRID) [PMID 26344197, 28514442, 32737313, 33961781]; MRPS30 (IntAct) [PMID 32737313]; MRPS31 (IntAct/BioGRID) [PMID 24981860, 26186194, 32737313]; MRPS33 (IntAct) [PMID 32737313]; MRPS34 (IntAct/BioGRID) [PMID 28514442, 32737313, 33961781]; MRPS35 (IntAct/BioGRID) [PMID 24981860, 32737313]; MRPS5 (IntAct) [PMID 32737313]; MRPS6 (IntAct) [PMID 32737313]; MRPS7 (IntAct) [PMID 32737313]; MRPS9 (IntAct/BioGRID) [PMID 22939629, 24981860, 32737313]; MRRF (BioGRID) [PMID 32877691]; MTERF3 (BioGRID) [PMID 32877691]; MTFMT (BioGRID) [PMID 32877691]; MTG1 (BioGRID) [PMID 32877691]; MTG2 (BioGRID) [PMID 32877691]; MTIF2 (BioGRID) [PMID 32877691]; MTIF3 (BioGRID) [PMID 32877691].
MRPS28 interacts with MTNAP1 (BioGRID) [PMID 32877691]; MTRES1 (BioGRID) [PMID 32877691]; MTRF1 (BioGRID) [PMID 32877691]; MTRF1L (BioGRID) [PMID 32877691]; MTRFR (BioGRID) [PMID 32877691]; MYC (BioGRID) [PMID 29467282, 35013218]; MYCN (BioGRID) [PMID 35013218]; MYO3B (IntAct/BioGRID) [PMID 32707033]; NDUFA7 (BioGRID) [PMID 22939629]; NDUFB6 (BioGRID) [PMID 22939629]; NDUFB9 (BioGRID) [PMID 22939629]; NEIL1 (BioGRID) [PMID 33961781]; NGRN (BioGRID) [PMID 32877691]; NME2 (BioGRID) [PMID 31980649]; NPC1 (BioGRID) [PMID 22939629]; OBSL1 (BioGRID) [PMID 31343991]; OTC (BioGRID) [PMID 32877691]; PDHA1 (BioGRID) [PMID 34079125]; PMPCA (BioGRID) [PMID 32877691]; PMPCB (BioGRID) [PMID 32877691]; PQBP1 (BioGRID) [PMID 22939629]; PRKN (BioGRID) [PMID 24244333]; PRR3 (BioGRID) [PMID 33961781]; PRRC2A (BioGRID) [PMID 29395067]; PTCD3 (IntAct/BioGRID) [PMID 24981860, 26344197, 32737313].
MRPS28 interacts with PTEN (BioGRID) [PMID 31685992]; PTP4A1 (BioGRID) [PMID 27432908]; PTPRR (IntAct/BioGRID) [PMID 31980649]; RAF1 (BioGRID) [PMID 36244648]; RBM27 (BioGRID) [PMID 22939629]; RBM3 (BioGRID) [PMID 26472337]; RBM39 (BioGRID) [PMID 35271311]; RBMS2 (BioGRID) [PMID 33961781]; RECQL4 (BioGRID) [PMID 29229926]; RHOG (BioGRID) [PMID 31871319]; RMND1 (BioGRID) [PMID 32877691]; RPS19 (BioGRID) [PMID 22939629]; RPS28 (BioGRID) [PMID 22939629]; RPS9 (BioGRID) [PMID 33961781]; RPUSD3 (BioGRID) [PMID 32877691]; RPUSD4 (BioGRID) [PMID 32877691]; SCP2 (BioGRID) [PMID 22939629]; SFN (IntAct) [PMID 36931259]; SLC25A10 (BioGRID) [PMID 22939629]; SLIRP (BioGRID) [PMID 32877691]; SNRNP70 (BioGRID) [PMID 29802200]; SOCS1 (IntAct/BioGRID) [PMID 31980649]; SOX2 (IntAct/BioGRID) [PMID 23667531, 34732716]; SPDL1 (BioGRID) [PMID 30258100]; SQSTM1 (BioGRID) [PMID 30581152].
MRPS28 interacts with SRPRB (BioGRID) [PMID 22939629]; SRSF3 (BioGRID) [PMID 33961781]; SRSF7 (BioGRID) [PMID 33961781]; SSBP1 (IntAct/BioGRID) [PMID 22453275, 32877691]; SURF1 (BioGRID) [PMID 32877691]; SYNCRIP (BioGRID) [PMID 22939629]; TACO1 (BioGRID) [PMID 32877691]; TBRG4 (BioGRID) [PMID 32877691]; TEFM (BioGRID) [PMID 32877691]; TFAM (IntAct/BioGRID) [PMID 22453275, 32877691]; TIAL1 (BioGRID) [PMID 22939629]; TLX1 (IntAct/BioGRID) [PMID 35140242]; TLX2 (IntAct/BioGRID) [PMID 35140242]; TMEM70 (BioGRID) [PMID 32877691]; TNIP2 (BioGRID) [PMID 27609421]; TP53 (BioGRID) [PMID 23443559]; TRAP1 (BioGRID) [PMID 34079125]; TRIM67 (BioGRID) [PMID 36215168]; TRMT10B (IntAct/BioGRID) [PMID 26186194, 28514442, 33961781]; TRMT61B (IntAct/BioGRID) [PMID 29568061]; TRUB2 (BioGRID) [PMID 32877691]; TSFM (BioGRID) [PMID 32877691]; TUBGCP3 (BioGRID) [PMID 23443559]; TUFM (BioGRID) [PMID 32877691]; UFL1 (BioGRID) [PMID 32807901].
MRPS28 interacts with USP14 (BioGRID) [PMID 30425250]; UTP23 (BioGRID) [PMID 33961781]; VWA8 (BioGRID) [PMID 32877691]; WDR70 (BioGRID) [PMID 24981860]; YBX1 (IntAct/BioGRID) [PMID 22118625, 33961781]; YPEL5 (BioGRID) [PMID 24981860]; YWHAH (IntAct/BioGRID) [PMID 36931259]; YWHAZ (BioGRID) [PMID 36931259]; ZBTB2 (BioGRID) [PMID 33301849]; ZC3HAV1 (BioGRID) [PMID 29395067]; ZNF746 (BioGRID) [PMID 25315684]; ZRANB1 (BioGRID) [PMID 35944360].
MRPS28 is in a complex with AURKAIP1 (IntAct) [PMID 14681455, 25838379, 26789594, 27023846]; CHCHD1 (IntAct) [PMID 14681455, 25838379, 26789594, 27023846]; DAP3 (IntAct/CORUM) [PMID 14681386, 14681455, 25838379, 26789594, 27023846]; KGD4 (CORUM) [PMID 14681386]; LACTB (CORUM) [PMID 14681386]; MRPL1 (CORUM) [PMID 14681386]; MRPL10 (CORUM) [PMID 14681386]; MRPL11 (CORUM) [PMID 14681386]; MRPL12 (CORUM) [PMID 14681386]; MRPL13 (CORUM) [PMID 14681386]; MRPL14 (CORUM) [PMID 14681386]; MRPL15 (CORUM) [PMID 14681386]; MRPL16 (CORUM) [PMID 14681386]; MRPL17 (CORUM) [PMID 14681386]; MRPL18 (CORUM) [PMID 14681386]; MRPL19 (CORUM) [PMID 14681386]; MRPL2 (CORUM) [PMID 14681386]; MRPL20 (CORUM) [PMID 14681386]; MRPL21 (CORUM) [PMID 14681386]; MRPL22 (CORUM) [PMID 14681386]; MRPL23 (CORUM) [PMID 14681386]; MRPL24 (CORUM) [PMID 14681386]; MRPL27 (CORUM) [PMID 14681386]; MRPL28 (CORUM) [PMID 14681386]; MRPL3 (CORUM) [PMID 14681386].
MRPS28 is in a complex with MRPL30 (CORUM) [PMID 14681386]; MRPL32 (CORUM) [PMID 14681386]; MRPL33 (CORUM) [PMID 14681386]; MRPL34 (CORUM) [PMID 14681386]; MRPL35 (CORUM) [PMID 14681386]; MRPL36 (CORUM) [PMID 14681386]; MRPL37 (CORUM) [PMID 14681386]; MRPL38 (CORUM) [PMID 14681386]; MRPL39 (CORUM) [PMID 14681386]; MRPL4 (CORUM) [PMID 14681386]; MRPL40 (CORUM) [PMID 14681386]; MRPL41 (CORUM) [PMID 14681386]; MRPL42 (CORUM) [PMID 14681386]; MRPL43 (CORUM) [PMID 14681386]; MRPL44 (CORUM) [PMID 14681386]; MRPL45 (CORUM) [PMID 14681386]; MRPL46 (CORUM) [PMID 14681386]; MRPL47 (CORUM) [PMID 14681386]; MRPL48 (CORUM) [PMID 14681386]; MRPL49 (CORUM) [PMID 14681386]; MRPL50 (CORUM) [PMID 14681386]; MRPL51 (CORUM) [PMID 14681386]; MRPL52 (CORUM) [PMID 14681386]; MRPL53 (CORUM) [PMID 14681386]; MRPL54 (CORUM) [PMID 14681386].
MRPS28 is in a complex with MRPL55 (CORUM) [PMID 14681386]; MRPL9 (CORUM) [PMID 14681386]; MRPS10 (IntAct/CORUM) [PMID 14681386, 14681455, 25838379, 26789594, 27023846]; MRPS11 (IntAct/CORUM) [PMID 14681386, 14681455, 25838379, 26789594, 27023846]; MRPS12 (IntAct/CORUM) [PMID 14681386, 14681455, 25838379, 26789594, 27023846]; MRPS14 (IntAct/CORUM) [PMID 14681386, 14681455, 25838379, 26789594, 27023846]; MRPS15 (IntAct/CORUM) [PMID 14681386, 14681455, 25838379, 26789594, 27023846]; MRPS16 (IntAct/CORUM) [PMID 14681386, 14681455, 25838379, 26789594, 27023846]; MRPS17 (IntAct/CORUM) [PMID 14681386, 14681455, 25838379, 26789594, 27023846]; MRPS18A (CORUM) [PMID 14681386]; MRPS18B (IntAct/CORUM) [PMID 14681386, 14681455, 25838379, 26789594, 27023846]; MRPS18C (IntAct/CORUM) [PMID 14681386, 14681455, 25838379, 26789594, 27023846]; MRPS2 (IntAct/CORUM) [PMID 14681386, 14681455, 25838379, 26789594, 27023846]; MRPS21 (IntAct/CORUM) [PMID 14681386, 14681455, 25838379, 26789594, 27023846]; MRPS22 (IntAct/CORUM) [PMID 14681386, 14681455, 25838379, 26789594, 27023846]; MRPS23 (IntAct/CORUM) [PMID 14681386, 14681455, 25838379, 26789594, 27023846]; MRPS24 (IntAct/CORUM) [PMID 14681386, 14681455, 25838379, 26789594, 27023846]; MRPS25 (IntAct/CORUM) [PMID 14681386, 14681455, 25838379, 26789594, 27023846]; MRPS26 (IntAct/CORUM) [PMID 14681386, 14681455, 25838379, 26789594, 27023846]; MRPS27 (IntAct/CORUM) [PMID 14681386, 14681455, 25838379, 26789594, 27023846]; MRPS30 (CORUM) [PMID 14681386]; MRPS31 (IntAct/CORUM) [PMID 14681386, 14681455, 25838379, 26789594, 27023846]; MRPS33 (IntAct/CORUM) [PMID 14681386, 14681455, 25838379, 26789594, 27023846]; MRPS34 (IntAct/CORUM) [PMID 14681386, 14681455, 25838379, 26789594, 27023846]; MRPS35 (IntAct/CORUM) [PMID 14681386, 14681455, 25838379, 26789594, 27023846].
MRPS28 is in a complex with MRPS5 (IntAct/CORUM) [PMID 14681386, 14681455, 25838379, 26789594, 27023846]; MRPS6 (IntAct/CORUM) [PMID 14681386, 14681455, 25838379, 26789594, 27023846]; MRPS7 (IntAct/CORUM) [PMID 14681386, 14681455, 25838379, 26789594, 27023846]; MRPS9 (IntAct/CORUM) [PMID 14681386, 14681455, 25838379, 26789594, 27023846]; PTCD3 (IntAct) [PMID 14681455, 25838379, 26789594, 27023846].